GO term: 5S rRNA binding
Species: Canis lupus familiaris
Database: Gene Ontology annotations
Description: Binding to a 5S ribosomal RNA, the smallest RNA constituent of a ribosome.
Identifier: GO:0008097
Parent terms: is a rRNA binding
Aspect: molecular function
Evidence codes: IBA biological aspect of ancestor; IEA electronic annotation; ISS sequence or structural similarity

Genes annotated directly (3):
- NOP53 (NOP53 ribosome biogenesis factor): enables, IBA; IEA
- MRPL18 (mitochondrial ribosomal protein L18): enables, IBA; IEA
- MDM2 (MDM2 proto-oncogene): enables, ISS

Genes annotated directly: enables, IEA (5):
- GTF3A (general transcription factor IIIA)
- LOC608750 (60S ribosomal protein L5-like)
- RPF2 (ribosome production factor 2 homolog)
- RRS1 (ribosome biogenesis regulator 1 homolog)
- TST (thiosulfate sulfurtransferase)
